Organism: Homo sapiens
Source: Enrichr library PFOCR Pathways 2023
Set type: genes read from a pathway figure of a published paper
Resource: https://pfocr.wikipathways.org/

Genes (9):
BCAT2, HDC, HAL, NOS2, CDO1, BCAT1, ARG1, AASS, PAH

Set: PMC3839643 F3
Study: PMC3839643
